Voltage-gated potassium channel Kv10.1 (KCNH1)
Therapeutic Target Database, literature-reported target

Gene: KCNH1
Synonyms: hEAG1; h-eag; Voltage-gated potassium channel subunit Kv10.1; Potassium voltage-gated channel subfamily H member 1; EAG1; EAG channel 1; EAG
Class: Voltage-gated ion channel
Function: Channel properties are modulated by subunit assembly. Mediates IK(NI) current in myoblasts. Involved in the regulation of cell proliferation and differentiation, in particular adipogenic and osteogenic differentiation in bone marrow-derived mesenchymal stem cells (MSCs). Pore-forming (alpha) subunit of a voltage-gated delayed rectifier potassium channel.

Drugs by highest clinical status
Investigative: clofilium (blocker (channel blocker)); LY97241 (blocker (channel blocker)); ICA-105574 (inhibitor (gating inhibitor))
